# PMC9632288-Table1.DOCX-0-Down-regulated Genes

Organism: Homo sapiens
Source: Enrichr library Rummagene signatures
Set type: gene sets mined from supplementary tables of open-access papers
Resource: https://rummagene.com/

Labelled down (394):
ANXA3, ADH1A, TNNI2, AGTR1, TEK, MFAP4, AQP1, CRYAB, CDC50B, S100A10, RSAD2, MYLIP, IL9, FSD1, CHGA, VAT1L, IFNA6, SHISA2, FAT3, ANXA11, SCIN, TPSAB1, STOM, CTLA4, NGEF,
SOHLH2, MPPED2, ERC2, IL7, LSP1, IGF2, RGMA, SHROOM2, REEP1, CES1, COL14A1, ADGRG6, ADIPOQ, DLGAP1, PTGIS, FABP6, RHOJ, IGFBP5, AMBP, KRT19, IGSF9, ATP5PB, SDC1, RNF125, TGFBR3,
CD69, RIPOR2, GPD1, NOS1AP, OCLN, CHRM2, AHSG, NOX1, MYL1, S1PR1, BCL2, NPTX2, NTF4, CCL23, ST6GAL1, JAG1, RNF128, PROK2, SYNE2, NQO1, IL15, TGFB3, NPR1, GABRA5, OR2A7,
ANAPC10, ZEB1, NRXN3, IMPA2, GHR, CCR1, IL25, IGFBP6, FZD8, CD28, ARAP2, CCN3, C3AR1, FSTL4, SGCG, FZD5, TUBB1, ANGPT2, SOSTDC1, IL5, ZNF880, NECAB1, SEMA3F, CHDH, CCL22,
COL5A3, CD3G, ADD2, PRDM13, MAP2K6, PHYHIP, ACACB, ADCY1, IFNA8, FGFBP1, SOD3, OR2A4, IFNA7, HLA-DRA, RSPO3, CLEC1A, CHI3L1, CLEC3B, IL10, TLR1, PPL, BSPRY, PLPP3, BRINP1, ARHGAP26,
EPHB6, ITGA9, PDE6B, PTH1R, CLCA2, SCRG1, IFNG, NLGN3, TXNIP, ACAN, OMD, BCL2L13, GSC, SLCO1B7, ROR1, MYBPH, SLC14A1, COMP, CCL21, SOX10, IFNA17, SYT13, NAALAD2, ADH1C, COL15A1,
CES1P1, ST14, MAB21L2, CHRNA3, BMP5, PDE9A, SLC40A1, KCND2, C5AR1, PTK2B, DAPK1, COL9A2, KDR, SCNN1A, CKMT1A, SPTB, SLC39A10, ADGRG2, GNG4, PALD1, CCR3, GDF5, CD5, NEURL3, CCR5,
ADH1B, PERP, F2RL1, APOC1, MYO7A, CD72, OGDHL, TNNC2, CDH1, IFNA13, LDB2, PLG, DPYS, TNNT2, COX6A2, DCLK1, FCGR1A, ADRA2C, CDH5, WNT11, RAI2, TGFB1, RLN1, CELSR1, TMCC3,
CRHR1, RASL12, ANKH, GULP1, AQP2, EPHX1, IFNA2, TDRKH, COL11A2, SPP1, CTSV, SLC44A1, SNED1, RETN, MRPL2, VWF, CCL15, ATP1A2, ACSBG1, FGF18, CTNND2, PLAC8, OTULINL, KCNMB4, FGF6,
RARA, FCER1A, ACTC1, IL16, SELENOP, IL6R, CA14, ADAMTS15, ADRA2B, VIT, PRRX1, EPO, INPP5D, BCAM, PTCH1, SNX10, SLCO1B3, CD40LG, PCDH7, LEP, SELE, PADI2, TWIST1, ATP2B4, PLA2G3,
IFNA5, ADAMTS8, CHST8, SOX8, ALAS2, ITGBL1, DCN, CUX2, HHIP, PMEL, AMOT, CAMK2N1, IFNA1, FGFR3, ACVR2B, VEGFD, H2AC8, RALGPS1, CD24, PARD6A, KIT, PDE5A, PRKCB, RAB6B, SH2D3C,
KCNB1, SLC25A4, CTSL, SYT1, RAP1A, CD7, MYL4, IL17RD, SLC29A2, HS3ST2, IL1R2, DHDH, PAX1, TNFSF10, MZB1, LRRC8B, KRT18, L1TD1, PRELP, ESR1, PODXL, CASQ1, RHOH, CFAP95, MFAP5,
FCGR1BP, PRDM14, STOX2, SFRP1, SCARA5, TCL1A, PDGFRB, CD244, KRT14, TNFSF13B, COL9A3, DSG2, FOXG1, HGF, SOX11, SEMA5A, DAAM2, ACVR2A, FAM149A, SLCO4A1, IFNA10, MS4A1, CIB2, TPSB2, IFNA16,
A2M, EFEMP1, ADAMTS5, CDKN2C, IDH1, PACSIN1, SMOC2, SLCO1B1, RPRM, EXPH5, CD86, RIMS3, RNF130, DSC2, IL12RB1, SLC15A1, SERPINB4, CCDC169-SOHLH2, AIM2, RLN2, THBS3, AHNAK, HTRA1, NR3C2, KHK,
COL2A1, ABCG1, CDS1, SNTG2, ERBB3, CILP2, ENTREP1, APOL6, H2AC4, LRRN4CL, IFNA14, IL22, PPP2R1B, LPL, CDKN1C, EFNA1, SERPINB3, LINC02210-CRHR1, MGP, GLS2, CKMT1B, TOX, CXADR, SCT, F11R,
PDGFD, HEY2, ASPN, IGF1, OGN, NOG, NODAL, SYT4, ANXA4, IFNA4, TNNI3, BMP4, ANGPTL1, NDUFA5, EPYC, MSTN, SMPDL3B, STMN3, IFNA21

Study: PMC9632288
